ectodermal cell fate specification
Drosophila melanogaster, Gene Ontology annotations

The cell fate determination process that results in a cell becoming becomes capable of differentiating autonomously into an ectoderm cell in an environment that is neutral with respect to the developmental pathway; upon specification, the cell fate can be reversed.

Identifier: GO:0001715
Synonyms: ectoderm cell fate specification
Parent terms: is a cell fate specification; part of ectodermal cell fate commitment
Aspect: biological process
Evidence codes: IMP mutant phenotype

Genes annotated directly (1):
- dpp (decapentaplegic): involved in, IMP PMID:8330541
